SM2L.aa
Caenorhabditis elegans, Alliance of Genome Resources curated wild-type expression

post-embryonic cell of pedigree SM2L.aa

Identifier: WBbt:0007313
Parent terms: is a post-embryonic cell

Genes expressed here (1):
- dig-1 (Mesocentin): (Nematoda Life Stage, in situ reporter) PMID:16887823
